Organism: Rattus norvegicus
Source: Rat Genome Database disease ontology annotations
Evidence codes: ISO sequence orthology; ISS sequence or structural similarity

Genes annotated directly (1):
- Casr (calcium-sensing receptor): ISO from ClinVar PMID:10077597; ISS from MouseDO | susceptibility, ISO from OMIM

Disease: autosomal dominant hypocalcemia 1
An autosomal dominant hypocalcemia disease that has material basis in heterozygous mutation in the calcium sensing receptor gene (CASR) on chromosome 3q21.
Identifier: DOID:0090107
Synonyms: familial hypocalcemia; hypercalciuric hypocalcemia; Hypercalciuric Hypocalcemia, Familial; HYPOC1; hypoparathyroidism, autosomal dominant
Parent terms: is a autosomal dominant hypocalcemia; is a hypoparathyroidism; is a Hypercalciuria
Child terms with annotated genes: Autosomal Dominant Hypocalcemia, with Bartter Syndrome (1)
